Organism: Homo sapiens
Source: Enrichr library Rummagene transcription factors
Set type: gene sets mined from supplementary tables of open-access papers
Resource: https://rummagene.com/

Genes (150):
GCNT2, DPH7, LGALS12, ADGRL1, ZNF507, PHLPP1, CFAP263, VPS13D, IFT22, SNAP25, SLC2A12, IGDCC4, FOXD4, PILRB, STX18, NLE1, SIX1, SYCE1L, ETNK2, AFF3, RELN, FOXD4L5, CRISPLD1, CORO1A, PODXL2,
ZNF423, MYCBP, SKIDA1, CFAP45, ZNF48, CHAF1A, STK33, ARHGAP5, FAM151B, DENND2A, IBA57, CFAP58, WWC1, MYOZ3, SPEM2, CGA, ZNF335, PDE4B, DNM1, RGS14, DPH1, PDAP1, MSLN, PIK3R3, NDP,
TNFRSF10C, FOXD4L3, CD24, PM20D2, APOE, KLHDC9, TMEM201, ARL9, SAMD7, NNAT, MAPK8IP1, TET1, CNTNAP5, MFSD6L, LRIG3, VWCE, TMEM86B, SHC4, ARFRP1, MZT2B, KCNIP3, VANGL2, TMEM100, DENND3, KCNS1,
BEND5, KCTD7, IRX2, KCNJ2, PAX8, PARD3, TTC7B, UMOD, AJAP1, KCNK7, RNF144B, GARIN5A, CCDC125, METAP1D, CENPI, FCGR2A, SLC29A2, PREX1, KCNE5, GPR137C, LDLRAD3, SFI1, TNFRSF10B, MAPK1IP1L, NHERF2,
TSPAN1, INPP5J, NINL, TNFRSF10D, ZNF346, RIMS4, TAGLN3, HDAC5, PLPPR4, SHISA2, PBXIP1, GMFG, AMBRA1, RBL1, VSNL1, MZT2A, POLL, GZF1, SAMD5, SIPA1L2, FOXD4L6, AR, SLC43A2, RFX4, RPP30,
SLC4A3, TLR4, FOXD4L4, CCDC68, POU2F1, RELT, TCF7, RAP1GAP2, RRAD, TRIM58, EFNB3, ALOX5AP, DIPK1B, BLM, FOXD4L1, LRP4, TNFRSF10A, MAGOHB, SEMA6C, TRIM62, NFKBIL1, CELSR3, PALM2AKAP2, EBI3, SESN3

Gene set: PMC8481886-Table 1.xlsx-A subsets-iMSC Fetal MSC MSC
Study: PMC8481886
